microRNA set: positive regulation of chromatin binding (GO:0035563)
Species: Mus musculus
Database: miEAA, GO Annotations indirect mature

microRNAs (16):
mmu-miR-361-5p, mmu-miR-129-5p, mmu-miR-5113, mmu-miR-329-3p, mmu-miR-182-5p, mmu-miR-7b-5p, mmu-miR-3470b, mmu-miR-301b-3p, mmu-miR-362-3p, mmu-miR-15a-5p, mmu-miR-5101, mmu-miR-335-3p, mmu-miR-362-5p, mmu-miR-425-5p, mmu-miR-340-5p, mmu-miR-3087-3p
